microRNA set: Highly expressed in Islet alpha cell
Species: Homo sapiens
Database: miEAA, Cellular miRNAome Highly expressed mature

microRNAs (9):
hsa-let-7a-5p, hsa-let-7f-5p, hsa-miR-125a-5p, hsa-miR-191-5p, hsa-miR-192-5p, hsa-miR-26a-5p, hsa-miR-375-3p, hsa-miR-7-5p, hsa-miR-99b-5p
